Gene list: BCL3-23251550-MUSCLE-MOUSE
Species: Mus musculus (genes given as human orthologs)
Database: Harmonizome dataset ChEA Transcription Factor Binding Site Profiles
Study: PMID:23251550
Set type: transcription factor binding site profile
Association: gene-transcription factor binding site profile associations from low-throughput or high-throughput transcription factor functional studies
Measurement: association by data aggregation

Genes (838):
ADAM7, PPP1R12A, GCC2, RPL41, POLG, ABTB1, PITPNA, GBE1, DPF2, HSBP1, CTDP1, FBXO24, PPM1G, EIF2B4, C19orf53, PCMT1, TPMT, STRADB, FGF19, NCAPD3, CLSTN3, TNRC6A, ZNHIT2, ZNF706, SGO1,
ILRUN, USP22, SETD1A, ELMO3, ISCA1, APIP, VPS26B, COQ10A, ACAA1, ACYP2, OTULIN, NDUFB5, C2CD2, MAPDA, ATG3, PTMA, EIF3K, GPR146, TMEM38A, HNRNPC, MPC2, DLX6, ABRA, NME3, DNMBP,
TRIM35, ANXA7, CUL2, LRRN3, SMG7, DRC8, PLK5, NFKBIA, SEL1L, SPCS2, TEF, DBP, MYOZ1, RPS8, RWDD1, RRP15, DMAC2L, CORO6, MFAP1, ATP5ME, MIR191, MRPL55, SECISBP2, IPO13, CCN1,
RASGRP3, SSU72, FBXL15, EIF2AK3, NDST2, PIGP, MFSD2B, ZNF616, MEF2D, PAF1, PDHX, RMI1, ZCCHC14, BCL2L13, ZNF346, PIAS4, MPHOSPH9, ZFP1, SNORD104, CENPU, RNF135, FAHD1, MBD3, ALAS1, FOXRED1,
CDK5R1, QTRT2, STK35, ARHGAP12, THBD, TRMT112, DUSP3, HAGH, INTS6L, PCGF3, SP2, LRRFIP1, L2HGDH, ATP2A1, AMD1P2, SNX17, ERGIC3, PURA, LRRC27, SOD1, NEGR1, MCCC2, JADE2, SNTA1, KMT2B,
SMARCC2, RRM2B, SRSF2, ECH1, UTS2R, NKIRAS2, STK32C, COP1, PPP1R10, BPGM, RHEBL1, MAT2A, SDC4, CRIPT, BSDC1, GYG1, GAS5, RBM39, RBM15, RETREG2, TGFBRAP1, LTBR, ZBTB9, SNORD38A, DDHD2,
UGP2, ACIN1, PTCH1, CENPL, POU2F1, TRAK2, HSPA2, NFX1, SEMA4A, RAB43, SAMD7, NDUFB10, PRDX5, FTSJ3, ENTREP3, SNORD47, ZNF496, SRRT, LPXN, FASTKD4, CALCRL, CDADC1, DLGAP4, BOLA1, ATP5F1A,
ITCH, SNORA68, FTH1, ZC3H10, DPY19L4, CLCN4, PTPN21, TCAM1P, MACO1, B3GALT4, RPS21, ANXA5, MTTP, SSR3, NKX6-3, DEGS1, ANAPC13, HLCS, SEC24C, ATP5F1B, NANOG, UFSP1, SEC23IP, RPS5, KDM3A,
SLC45A4, SLC6A6, MORC3, JUND, ESF1, ZNF12, LUC7L2, NPM1, SCARB2, LIME1, ARHGAP35, APOA5, ARPC4, WDHD1, ADCK1, PRRC2A, ADSS2, VSX2, INTS5, AFTPH, TSSK6, NEK9, UROC1, EIF1AD, RORC,
PGAP3, JTB, TXLNA, UCHL1, FANK1, RASGRP2, TMEM9, DHX32, SUGT1, DAB2, DNAJC8, PYGM, SCX, HSPA9, SEC24A, MIR425, IDH3G, NUFIP2, MITD1, OTUD7B, TNPO3, DGAT2, MPV17, CFAP20, CANX,
ADAM17, LETM2, ST3GAL1, PANK2, IPPK, PSMC4, USPL1, GCAT, SMARCD2, FANCM, MAP4K1, TXNL4A, GTF2F1, FES, TM9SF4, DDX54, LBR, NOCT, ADAMTS6, TRAPPC9, ACBD3, RLIM, PSMC5, TMTC1, HAUS6,
RHOT1, NCOA3, H4C3, LSM7, UTP11, CUX1, RAP2B, KAT8, NUCLEOLIN, CIRBP, PTMS, POLR3F, HOXA5, ZBTB37, ITFG2, CEP135, FTL, ILF2, DCK, ERP44, PIGF, LIPA, TAF13, PDCD11, PAXBP1,
ZG16, MFSD11, TMCO6, MNT, NEAT1, UBE2B, LAPTM4A, HIC2, TAFAZZIN, XPNPEP1, ATP5F1D, MCUR1, RAPGEF3, GNG2, GABPB2, GABPA, DAZAP1, SART3, SPRED1, CNOT8, PABIR1, OGG1, BAHCC1, PLK2, TIMM17A,
EIF3F, RFXAP, DERL3, FOXO1, TRIM41, MIR345, SERF2, DNTTIP2, CRIP1, OSGEP, YY1, RSAD1, PPP1R12B, COX18, PSMC1, HNRNPLL, CD47, CLCC1, INTS6, RALB, AATF, RC3H1, SMARCE1, CDK10, ZNF692,
TSPYL2, MAX, GLYR1, KYAT3, TTC32, LMAN2, ASPH, PCID2, FABP5, FOXO6, UGT1A1, TMEM115, SPSB2, TSGA10, CWF19L2, SSBP4, ARIH2, HK2, LCMT2, CLPP, UCKL1, GPR19, APC, USP8, NUP43,
RASA1, PNPLA8, PCF11, PLA2G6, DNAJB5, WDR27, PTPRU, HNRNPL, AKAP10, ZBTB33, MTARC1, CDKN1B, DTYMK, ETV3, CMTM3, SRR, DALRD3, UFC1, NAE1, TMEM179B, RPL3L, ORC4, HEBP1, FAU, B3GAT3,
LAMC1, NDUFAF3, FAM53B, ARL15, TM7SF2, ANKRD16, MARCKS, ZNF768, SIX5, WHAMM, ANGEL2, JRK, TTC3, SNORD82, CPSF1, EYA3, PPT1, CDKN3, FBXW9, TNNT3, ZBTB7B, MDC1, MTMR10, MRPL30, S100A4,
MCM3AP, NDUFB2, RPL18A, ZNF292, NDUFA13, CUL7, HSPBP1, RBM4, PRAF2, PEDS1, MAPKAPK5, PC, UBB, TXNIP, RASSF1, KRT32, RAB3GAP2, ZBTB45, BPIFC, ID3, ATXN7L2, ING5, IDH1, HCN2, ZSCAN12,
SNRNP27, RPL8, ICAM5, ARHGDIA, PLD2, PDF, FOSL2, MRPS18B, DTWD2, TSSK3, AAGAB, FOXP3, UBR1, SLC35B1, MTMR4, NUP107, SCO1, MECR, AMD1, PIM1, SSR4, PTGR2, RNF25, SNX15, NHEJ1,
SNORD58B, MIX23, ZSWIM6, MARS1, INVS, FHOD1, LY6G6F, TRMT10A, ABHD16A, PTP4A3, OCIAD1, DUSP4, BLOC1S6, YWHAG, PSD, STK36, FUS, ULK1, HJURP, TUBGCP6, RAB10, TMEM213, LCMT1, ZNF560, PFKL,
DIO1, PSAP, RHBDL1, SNX21, CSPP1, ZNF623, ERCC3, ERCC1, COX5A, ITGB1, PROCR, TTLL3, TCF7L2, ZCCHC7, SCLY, NKAIN3, THEM4, TRIM33, CHERP, PRELID1, RNF168, NWD1, FBXO6, WASL, TUBB,
RNF44, SNX3, NRIP2, COQ10B, PAFAH1B2, PSMB7, H1-2, ETS2, TRIM63, XRRA1, LRRC59, GPSM3, TMEM116, FIS1, SYNRG, USP19, RBM38, CMAHP, DCAF6, NME7, KIF5B, GLG1, GPR119, DAP3, MRPL11,
CDKL3, HOXA7, STIM2, KLC4, EIF2S3, KDM1B, NPRL3, TASOR, SSR2, KCNH4, SLC35A5, RCHY1, ANKRD39, D2HGDH, BEND3, DNAJC7, KLHL26, OTUB1, EME2, MTMR14, CDAN1, TTC9C, MRM1, TMEM69, CLK1,
ATP5PF, SPSB1, TBC1D17, MRPL2, GPBP1L1, KAT7, PER1, LSM14B, CD244, GPN2, CLNS1A, NMRK2, LRTOMT, MINDY2, SLC25A47, PSEN1, GIGYF2, CISD3, ISCU, TP53INP2, SLC9A5, RNF14, MYOM2, BAG5, TPP2,
DRG1, YWHAE, STUB1, SCNM1, IQCH, CD8A, LRRC61, KCTD15, DARS2, ARRB1, SNX29, SNX1, DHODH, SH2B3, SMTNL2, RB1, TMEM39A, H4C16, PDK2, SMG6, ESCO1, CNBP, TMEM216, SNORD37, IFRD2,
TBX6, UCP3, RPH3A, NCS1, CD164, CARHSP1, SOS1, HSPH1, EXOSC9, SNHG8, SART1, MND1, LRR1, THAP6, ZNF208, UQCR11, MCTS2, ACTR6, SGK3, COPS5, HR, COX16, CENATAC, DNASE1L1, DCBLD2,
CIMAP1D, TNPO1, NCBP1, RBM22, PALS1, ANGEL1, SHOC2, OPLAH, WDR76, TSTD2, NUDT18, SUMF2, TMC3, ZNF367, AIRN, PHF13, MTF1, SLC25A33, EVX2, HSPA5, PHKA1, ZC3H6, KCTD21, ESYT2, MED29,
MRPS18A, TMEM184B, ASPM, PLPP3, DNAJC27, EEF2, CETN3, DDOST, MRPL17, TADA3, HPS5, SP3, PIM3, EEF2KMT, CTNNA3, KLF7, GEMIN4, TENT4A, ATP5IF1, PVT1, ALDOA, LYSMD1, SNX14, MAP3K3, ZER1,
IDH3B, IGSF9, HINFP, SRPRA, ITLN1, ANK3, CNN2, PRMT1, SLC4A10, CACNG2, CEBPA, TOR1AIP1, STK11, TMPRSS6, SRSF7, CXXC5, HEATR3, RPL17, ZNF787, BCAT2, CSRP1, TSSC4, VEGFA, GSTT2, SMNDC1,
CYCS, CSDE1, PCDH17, ZNF274, ING1, RNF13, TMEM44, MRPL49, PPP1R15B, FKBP3, TOR1AIP2, CEP63, DYRK1B, PCNP, AKT1S1, CIAO2A, ATP6V0D1, TP53I13, ACTR10, FOXO3, LYPLA2, GHITM, CAND1, CCAR1, BCL10,
FCHO2, NUP214, LSM14A, TBC1D15, FBH1, FBXO22, GSPT1, STAM2, TAL1, DDX17, SOCS4, PELO, KPNB1, LRRC8A, CRTC2, ATF7, EIF4B, GDF1, GAS1, PGAM2, ATE1, BLZF1, NECTIN1, UBN1, HNRNPUL2,
ZMIZ1, TRPM8, MIR203A, SLC4A5, THRB, SRSF1, THNSL2, CXCL1, PPP1CB, SPRY2, SNORA24, FARSA, MYD88, KIF11, VCPIP1, SLC25A4, CNPY3, POR, GDF7, NSUN5, H1-0, CCDC126, ITM2B, PCNA, STX4,
HNRNPK, RPL5, ARL5C, MAP1LC3B, CUL4A, ZFP91, EIF4A1, SLC5A6, GJB6, SPEN, GTF2H1, MBD5, ATP5MK, MRPS27, ERP29, APEX1, SH2D4B, PALMD, PNRC1, CDK5RAP1, DNPEP, TUBB4B, RAB24, AKAP8, SLC25A29,
SNRPD3, GPR135, TMEM88, LRCH4, RAD18, BANF1, NAPA, UBALD1, RPL22L1, NFIC, FAM162A, TRMT10B, RGL2
